# dCTP diphosphatase activity

Organism: Escherichia coli K-12
Source: Gene Ontology annotations
Aspect: molecular function
Evidence codes: IDA direct assay; IEA electronic annotation

Catalysis of the reaction: dCTP + H2O = dCMP + H+ + diphosphate.

Genes annotated directly (2):
- nudI (pyrimidine deoxynucleotide diphosphatase NudI): enables, IDA PMID:16766526; IEA
- nudG (5-hydroxy-CTP diphosphatase): enables, IEA

Identifier: GO:0047840
Synonyms: dCTP pyrophosphatase activity
Parent terms: is a nucleoside triphosphate diphosphatase activity
